Organism: Homo sapiens
Source: Harmonizome dataset GeneRIF Biological Term Annotations
Set type: biological term
Association: gene-biological term associations from literature-supported statements describing functions of genes
Measurement: association by literature curation

Genes (45):
BMP2 BMP4 BMP7 BSG CCL20 CCL3 CCL4 CCN2 CCN3 CCR6 CEBPB CST6 CXCL12 CXCL8 DKK1 ID1 IGF1 IGF1R IL11 IL1B IL6 IL7 ITGA6 LIF MAP3K7
MAPK1 MAPK3 MIR335 MMP2 MMP9 NOG PTH PTH1R PTK2 RELA RUNX2 SNAI1 SPP1 TAB2 TNF TNFRSF11B TNFSF11 VCAM1 VEGFA WNT5A

Set: osteolytic
